Organism: Homo sapiens
Source: DisGeNET, all sources
Class: Disease or Syndrome

Score 0.3 or more (8):
- PKD1 (polycystin 1, transient receptor potential channel interacting)
- PKD2 (polycystin 2, transient receptor potential cation channel)
- PRKCSH (PRKCSH beta subunit of glucosidase II)
- SEC63 (SEC63 protein translocation regulator)
- NPHP3 (nephrocystin 3)
- ANKS6 (ankyrin repeat and sterile alpha motif domain containing 6)
- PMM2 (phosphomannomutase 2)
- DNAJB11 (DnaJ heat shock protein family (Hsp40) member B11)

Score 0.1 to 0.3 (87):
MTOR, HDAC6, BICC1, AGT, HIF1A, LRP5, MYC, PTGS2, ANGPT2, ATF1, CFB, BGLAP, C9, CDKN1A, CTSB, CTSH, EPAS1, GNAS, TNC, LRP2, NOS3, NPPB, PITX2, PKHD1, PLA2G4A,
PLCG1, PPARG, PTGS1, RPS6KB1, SLC34A1, SOD1, SPP1, BECN1, XYLT2, GPBAR1, NEK1, GLIS3, OFD1, NPHP3-ACAD11, ARVCF, BBS1, COMT, CPT2, ETFA, ETFB, ETFDH, EYA1, GATA3, GP1BB, PEX12,
PRKD1, PEX5, RREB1, SIX1, SKIC2, TBX1, HIRA, UFD1, VHL, MKKS, TRIP11, SEC24C, SKIC3, KIAA0586, ZNF423, GANAB, TMEM138, MKS1, HDAC8, WDR35, CC2D2A, MARK4, CDC73, TMEM231, DYNC2H1,
BBS10, TXNDC15, ALG9, CEP290, TMEM107, EXOC3L2, IFT43, ESCO2, DZIP1L, ANO5, JMJD1C, ZDHHC24

Score below 0.1, mostly text-mined (181):
CFTR, TSC2, AVP, FGF2, TMEM67, CUX1, EDNRA, LCN2, REN, PKD2L1, INPP5E, NEK8, ADRA1A, ADRA2B, APRT, AVPR2, BCL2, BRS3, CASR, CDC25A, CCN2, CTNNB1, EDN1, EGF, EPO,
GPR42, GSK3B, JAK2, MFAP1, MXI1, PIK3CA, PIK3CB, PIK3CD, PIK3CG, SCT, SSTR4, STAT3, TAFAZZIN, TSC1, TULP3, TYRP1, IFT88, LPAR2, TBPL1, KIAA0319, CXCR6, PRKD2, ACKR3, TRPV4, KIAA0319L,
MIR17, AGER, ALOX5, APC, AQP1, AQP2, AQP3, ARG1, B2M, BUB1B, DDR1, CALR, RUNX1, CCNF, CDC25C, CDK5, RCC1, ATF2, CSNK1E, ACE, DYNC1H1, EGFR, EIF4EBP1, EPHA3, EPHB2,
ERBB2, FABP1, FGF7, FOS, FOSB, GH1, GLA, GLI1, GLI2, GLI3, HBA1, HBA2, HGF, IGF1, IL6, IL13, IL18, ILK, JUN, JUNB, JUND, MIF, NEDD9, NOTCH2, NOTCH3,
NPTX2, P2RX7, PAEP, PAX2, PCNA, PIGR, PKD3, PPARA, PREP, MAPK1, MAPK7, MAP2K5, PTGER2, PTMA, PTMAP4, RASGRF1, RHO, CCL2, SELE, SP1, SSTR2, STAT5A, STAT5B, STAT6, STK11,
HNF1B, TFF3, TGFA, TGFB1, TNF, TRAF3, VEGFA, FZD4, PROM1, IFT140, ELMO1, OXSR1, PKDREJ, TUBA1B, SPAG11B, YAP1, POSTN, KIF3A, DCTN3, CHP1, PHB2, LPAR3, CEMIP2, WWTR1, PTPN22,
BHD, ZMYND10, OSER1, ANO1, BIRC6, LGR6, PIP4K2C, DNER, FNIP1, PKD1L2, MRGPRX3, MRGPRX4, DNAAF1, OSR1, TMEM207, SLC9B2, GPR151, OXER1, CENPV, GPRC6A, TMEM130, MRGPRX1, AQP11, OR10A4, PKD1L3,
MIR20A, VN1R17P, GPR166P, SPAG11A, RAD21, TPTEP2-CSNK1E

Disease: Polycystic Kidney Diseases
UMLS: C0022680
